ZBTB10 (zinc finger and BTB domain containing 10)
Homo sapiens, ChEA3 tissue library, liver

Content: genes co-expressed with the factor in samples of this tissue

Co-expressed genes (300):
KLHL15, PANK3, CNOT6L, NCOA2, LRP6, MAP3K2, CERT1, FBXO11, SOCS6, ITCH, LGR4, N4BP2, LIFR, LMBRD2, CLCN5, PTAR1, BRAF, OTUD4, UBR3, DUSP16, ZFYVE16, SMAD4, RB1CC1, ARL5B, COBLL1,
QKI, ELF2, ZNF507, WWC2, RALGPS2, INO80D, HOOK1, DMXL1, PUM2, ZNF254, C9orf72, RICTOR, TENT4B, KLHL24, UTRN, PPP4R2, BLTP1, MAGI3, KLF12, NR5A2, VCPIP1, BRWD1, CHD1, PHF3, WEE1,
PJA2, SIK3, CASD1, TAB3, SMC5, RC3H1, ATXN7, SLC7A2, CCNT2, DLC1, PIKFYVE, MED13, PUS10, WASHC4, PTP4A1, SH3D19, MON2, SPAG9, MPDZ, LARP4, AKAP9, ELL2, LONRF1, BIRC2, BLTP3B,
ZFX, AHR, USF3, ARFGEF1, ATL2, PKN2, RP11-407N17.3, FNIP2, DYRK1A, HIPK3, VPS54, DOP1A, SP3, MAN2A1, FNDC3A, NIPAL1, TBCEL, IBTK, CDK13, ABHD18, NRIP1, AGL, SELENOI, USP38, PPP1R15B,
TRAPPC8, MKLN1, DOCK4, SLC19A2, FEM1B, ZBTB44, WWP1, FGD4, EEA1, SLC30A1, RUFY3, MAPK8, DICER1, ANKRD17, UBE4A, TMEM170B, SNX13, LIN7A, PIK3R1, CEP350, ITSN2, ATG2B, SCAF8, CAPN7, EPC2,
RNF152, ECM2, MYSM1, BIRC6, USP9X, KANSL1L, FOXO1, AFF1, LRRK2, TP53INP1, ITPR2, ACVR2B, SERINC5, DENND5B, BACH1, DBT, FNIP1, YES1, PGAP1, RAPGEF5, MALT1, AFF4, MAN1A2, YTHDC2, FCHO2,
GXYLT1, TMEM245, LATS1, FRS2, SEC24A, XRN1, PPP4R3B, PDE3B, SCAF11, RANBP3L, APOB, ATXN1, PLPP3, CPEB4, SLC10A5, ATP13A3, LARP1B, TOR1AIP2, UBN2, ZCCHC2, TRIM33, NHLRC2, YPEL2, FBXL4, ZDBF2,
SCML1, MCC, SENP6, MIB1, PANK1, B4GALNT2, DMD, MAGI1, PIK3C2A, ATAD2B, ERBIN, IQGAP2, RGPD8, SIKE1, FMO5, PSD3, AFDN, NFAT5, LEPR, CSRNP3, USP25, CPS1, WASL, LPIN2, LONRF3,
LEMD3, RAPGEF6, RNF169, GCLC, CREBRF, SLC38A2, PDLIM5, ZSWIM6, FRRS1, VPS13A, BAZ2B, STRN, LTN1, FEM1C, AKAP11, RELCH, PPTC7, ZNF24, ZNF326, ZYG11B, FHIP2A, ABCD3, FBXO38, CCDC186, ZNF644,
TRPM7, CHD9, ARHGAP42, LNPEP, UBE3A, HIVEP1, ASPA, BDP1, ABCA1, SOCS2, PCF11, LYSMD3, ZNF704, DEPDC7, IL1RAP, REV1, MTTP, USP12, TUT7, CAMK2D, FAM8A1, PURA, HEATR5B, MYO1B, ZCCHC14,
RP11-288H12.3, NDUFS1, TSC22D2, SPTBN1, ZNF445, CLPX, SHPRH, RALGAPA1, KLF9, SORL1, TFPI, NIPBL, TRIM23, ATP11C, MAF, HYCC2, FBXW7, COL25A1, PLEKHA5, IL6ST, JMY, NADK2, SETD2, TTC21B, SECISBP2L,
IREB2, HIPK1, ZNF711, ACADSB, ZBTB41, ZNF654, TFEC, ERLIN2, USP34, SESN3, PPM1B, RBAK, AP1G1, FERMT2, PI4K2B, PBRM1, LNX2, SYDE2, NAA30, PLEKHG1, UBR2, MARCHF7, PCNX1, USO1, AASS
